Disease: lung benign neoplasm
Species: Xenopus tropicalis
Database: Alliance of Genome Resources disease annotations
Identifier: DOID:3683
Synonyms: tumor of the lung
Parent terms: is a respiratory system benign neoplasm; is a Lung Neoplasms
Child terms with annotated genes: lung adenoma (1)
Evidence codes: IEA electronic annotation

Associated genes (1):
- kras (KRAS proto-oncogene, GTPase): implicated via orthology, IEA based on KRAS (Hsa)

Further genes annotated to more specific terms (1):
- anapc2 (anaphase promoting complex subunit 2)
